protein heterodimerization activity
Escherichia coli K-12, Gene Ontology annotations

Binding to a nonidentical protein to form a heterodimer.

Identifier: GO:0046982
Parent terms: is a protein dimerization activity
Aspect: molecular function
Evidence codes: IDA direct assay; IPI physical interaction

Genes annotated directly (6):
- abgA (p-aminobenzoyl-glutamate hydrolase subunit A): enables, IPI with abgB PMID:20190044
- abgB (p-aminobenzoyl-glutamate hydrolase subunit B): enables, IPI with abgA PMID:20190044
- carA (carbamoyl-phosphate synthetase small subunit): enables, IDA PMID:10089390
- intE (putative integrase): enables, IPI with UniProtKB:Q9BZX4 PMID:11278869
- pabA (aminodeoxychorismate synthase subunit 2): enables, IPI with pabB PMID:8679677
- pabB (aminodeoxychorismate synthase subunit 1): enables, IPI with pabA PMID:8679677
